microRNA set: INPP5K
Species: Homo sapiens
Database: miEAA, miRTarBase mature

microRNAs (1):
hsa-miR-26b-5p
